Set: Dual incision reaction in TC-NER
Species: Homo sapiens
Database: Harmonizome dataset Reactome Pathways 2014
Set type: pathway

Genes (28):
POLR2E, XAB2, ERCC2, POLR2C, POLR2B, GTF2H1, ERCC8, POLR2L, GTF2H2, GTF2H3, POLR2I, ERCC1, CCNH, MNAT1, CDK7, TCEA1, POLR2J, POLR2D, POLR2A, POLR2F, ERCC4, POLR2K, POLR2H, GTF2H4, ERCC5,
ERCC6, ERCC3, POLR2G
